Organism: Candidozyma auris
Source: Gene Ontology annotations
Aspect: molecular function
Evidence codes: IEA electronic annotation

Genes annotated directly (1):
- CJI97_000758: enables, IEA

GO term: adenyl-nucleotide exchange factor activity
Binds to and stimulates the hydrolysis and exchange of adenyl nucleotides by other proteins.
Identifier: GO:0000774
Parent terms: is a ATPase regulator activity
